Organism: Homo sapiens
Source: Human Phenotype Ontology gene annotations

Genes with this phenotype in their diseases (6):
- CDH11 (cadherin 11): Branchioskeletogenital syndrome (ORPHA:1299, very frequent)
- EDA (ectodysplasin A): X-linked hypohidrotic ectodermal dysplasia (OMIM:305100, 2/2)
- EDAR (ectodysplasin A receptor): ectodermal dysplasia 10B, hypohidrotic/hair/tooth type, autosomal recessive (OMIM:224900, 1/1)
- EDARADD (EDAR associated via death domain): ectodermal dysplasia 10B, hypohidrotic/hair/tooth type, autosomal recessive (OMIM:224900, 1/1); ectodermal dysplasia 11B, hypohidrotic/hair/tooth type, autosomal recessive (OMIM:614941)
- IKBKG (inhibitor of nuclear factor kappa B kinase regulatory subunit gamma): ectodermal dysplasia and immunodeficiency 1 (OMIM:300291, 1/1)
- SMARCA2 (SWI/SNF related BAF chromatin remodeling complex subunit ATPase 2): intellectual disability-sparse hair-brachydactyly syndrome (OMIM:601358, 1/3)

Phenotype: Periorbital wrinkles
Identifier: HP:0000607
Synonyms: Excess periorbital skin wrinkling; Periorbital rhytids; Periorbital wrinkling; Wrinkles around the eyes
Parent terms: is a Abnormality of the periorbital region; is a Premature skin wrinkling
